terpenoid biosynthetic process
Pseudomonas aeruginosa PAO1, Gene Ontology annotations

The chemical reactions and pathways resulting in the formation of terpenoids, any member of a class of compounds characterized by an isoprenoid chemical structure.

Identifier: GO:0016114
Synonyms: terpenoid anabolism; terpenoid biosynthesis; terpenoid formation; terpenoid synthesis
Parent terms: is a terpenoid metabolic process; is a isoprenoid biosynthetic process
Child terms with annotated genes: 4-amino-4-deoxy-alpha-L-arabinopyranosyl undecaprenyl phosphate biosynthetic process (2)
Aspect: biological process
Evidence codes: IEA electronic annotation

Genes annotated directly: involved in, IEA (6):
- ispG
- ispF
- lytB (4-hydroxy-3-methylbut-2-enyl diphosphate reductase)
- dxs (1-deoxy-D-xylulose-5-phosphate synthase)
- ispE
- ispA (geranyltranstransferase)

Further genes annotated to more specific terms (2):
arnC, arnD
